Organism: Homo sapiens
Source: Harmonizome dataset WikiPathways Pathways 2014
Set type: pathway

Genes (53):
- AKT1 (AKT serine/threonine kinase 1)
- ATF2 (activating transcription factor 2)
- BAD (BCL2 associated agonist of cell death)
- BIRC5 (baculoviral IAP repeat containing 5)
- CBL (Cbl proto-oncogene)
- CEBPA (CCAAT enhancer binding protein alpha)
- CEBPB (CCAAT enhancer binding protein beta)
- CHUK (component of inhibitor of nuclear factor kappa B kinase complex)
- DOK2 (docking protein 2)
- ELK1 (ETS transcription factor ELK1)
- EP300 (EP300 lysine acetyltransferase)
- FES (FES proto-oncogene, tyrosine kinase)
- FOS (Fos proto-oncogene, AP-1 transcription factor subunit)
- GAB2 (GRB2 associated binding protein 2)
- GATA3 (GATA binding protein 3)
- GRB2 (growth factor receptor bound protein 2)
- HRH1 (histamine receptor H1)
- IKBKB (inhibitor of nuclear factor kappa B kinase subunit beta)
- IL2RG (interleukin 2 receptor subunit gamma)
- IL4 (interleukin 4)
- IL4R (interleukin 4 receptor)
- INPP5D (inositol polyphosphate-5-phosphatase D)
- IRS1 (insulin receptor substrate 1)
- IRS2 (insulin receptor substrate 2)
- JAK1 (Janus kinase 1)
- JAK2 (Janus kinase 2)
- JAK3 (Janus kinase 3)
- MAPK1 (mitogen-activated protein kinase 1)
- MAPK11 (mitogen-activated protein kinase 11)
- MAPK14 (mitogen-activated protein kinase 14)
- MAPK3 (mitogen-activated protein kinase 3)
- NFIL3 (nuclear factor, interleukin 3 regulated)
- NFKB1 (nuclear factor kappa B subunit 1)
- NFKBIA (NFKB inhibitor alpha)
- PIK3CA (phosphatidylinositol-4,5-bisphosphate 3-kinase catalytic subunit alpha)
- PIK3CD (phosphatidylinositol-4,5-bisphosphate 3-kinase catalytic subunit delta)
- PIK3R1 (phosphoinositide-3-kinase regulatory subunit 1)
- PIK3R2 (phosphoinositide-3-kinase regulatory subunit 2)
- PTPN11 (protein tyrosine phosphatase non-receptor type 11)
- PTPN6 (protein tyrosine phosphatase non-receptor type 6)
- RELA (RELA proto-oncogene, NF-kB subunit)
- RPS6KB1 (ribosomal protein S6 kinase B1)
- SHC1 (SHC adaptor protein 1)
- SOCS1 (suppressor of cytokine signaling 1)
- SOCS3 (suppressor of cytokine signaling 3)
- SOCS5 (suppressor of cytokine signaling 5)
- SOS1 (SOS Ras/Rac guanine nucleotide exchange factor 1)
- STAT1 (signal transducer and activator of transcription 1)
- STAT3 (signal transducer and activator of transcription 3)
- STAT5A (signal transducer and activator of transcription 5A)
- STAT5B (signal transducer and activator of transcription 5B)
- STAT6 (signal transducer and activator of transcription 6)
- TYK2 (tyrosine kinase 2)

Gene set: IL-4 Signaling Pathway(Homo sapiens)
Link: http://www.wikipathways.org/instance/WP395_r79978
